Organism: Caenorhabditis elegans
Source: WormEnrichr library KEGG 2019
Set type: genes taking part in a curated pathway

Genes (76):
- bar-1 (Beta-catenin/armadillo-related protein 1)
- C44H4.6 (Protein kinase domain-containing protein)
- cbp-1 (Protein cbp-1)
- ced-10 (Ras-related protein ced-10)
- cfz-2 (Frizzled-2)
- cnb-1 (EF-hand domain-containing protein;Protein phosphatase 2B regulatory subunit cnb-1)
- ctbp-1 (C-terminal-binding protein 1)
- cul-1 (Cullin-1)
- cul-6 (Cullin-6)
- cwn-1 (Protein Wnt-1)
- cyd-1 (G1/S-specific cyclin-D)
- daam-1 (FH2 domain-containing protein)
- daf-3 (Smad protein daf-3)
- dsh-1 (DiSHevelled related)
- dsh-2 (DiSHevelled related)
- egl-20 (Protein Wnt)
- egl-8 (1-phosphatidylinositol 4,5-bisphosphate phosphodiesterase;1-phosphatidylinositol 4,5-bisphosphate phosphodiesterase beta egl-8;Phosphoinositide phospholipase C)
- gsk-3 (Glycogen synthase kinase-3)
- gskl-1 (Protein kinase domain-containing protein;Putative serine/threonine-protein kinase gskl-1)
- hmp-2 (Armadillo/beta-catenin-like repeat protein;Beta-catenin-like protein hmp-2)
- hop-1 (Presenilin hop-1)
- jnk-1 (Stress-activated protein kinase jnk-1)
- kgb-1 (GLH-binding kinase 1)
- kgb-2 (Stress-activated protein kinase JNK)
- kin-1 (cAMP-dependent protein kinase catalytic subunit)
- kin-10 (Casein kinase II subunit beta)
- kin-19 (Casein kinase I isoform alpha)
- kin-3 (Casein kinase II subunit alpha)
- lin-17 (Frizzled-4)
- lin-18 (Inactive tyrosine-protein kinase RYK)
- lin-23 (F-box domain-containing protein;F-box/WD repeat-containing protein lin-23)
- lit-1 (Serine/threonine kinase NLK)
- mig-1 (Frizzled-4)
- mig-2 (Ras-related C3 botulinum toxin substrate 1;Signal recognition particle protein)
- mom-1 (Protein-serine O-palmitoleoyltransferase porcupine)
- mom-2 (Protein mom-2)
- mom-4 (Mitogen-activated protein kinase kinase kinase mom-4)
- mom-5 (Protein mom-5)
- pkc-2 (Protein kinase C;Protein kinase C-like 2)
- pop-1 (Protein pop-1)
- prkl-1 (LIM zinc-binding domain-containing protein)
- pry-1 (Axin-like protein pry-1)
- rac-2 (Ras-related protein rac-2)
- rbx-1 (RING-box protein 1)
- rho-1 (Ras-like GTP-binding protein rhoA)
- ruvb-1 (RuvB-like 1)
- sel-12 (Presenilin sel-12)
- sfrp-1 (NTR domain-containing protein;Secreted frizzled-related protein 1;Secreted frizzled-related protein 5-like)
- siah-1 (E3 ubiquitin-protein ligase siah-1)
- skr-1 (Skp1-related protein)
- skr-10 (Skp1-related protein)
- skr-12 (Skp1-related protein)
- skr-13 (Skp1-related protein)
- skr-14 (Skp1-related protein)
- skr-15 (Skp1-related protein)
- skr-16 (Skp1-related protein)
- skr-17 (Skp1-related protein)
- skr-18 (Skp1-related protein)
- skr-19 (Skp1-related protein)
- skr-2 (Skp1-related protein)
- skr-20 (Skp1-related protein)
- skr-21 (SKP1 component POZ domain-containing protein)
- skr-3 (Skp1-related protein)
- skr-4 (Skp1-related protein)
- skr-5 (Skp1-related protein)
- skr-6 (Skp1_POZ domain-containing protein)
- skr-7 (Skp1-related protein)
- skr-8 (Skp1-related protein)
- skr-9 (Skp1-related protein)
- sma-4 (Dwarfin sma-4;MH2 domain-containing protein)
- spe-4 (Presenilin spe-4)
- tax-6 (Serine/threonine-protein phosphatase 2B catalytic subunit)
- unc-43 (Calcium/calmodulin-dependent protein kinase II association-domain domain-containing protein;Calcium/calmodulin-dependent protein kinase type II)
- vang-1 (Vang-like protein)
- wrm-1 (Armadillo repeat-containing protein wrm-1)
- Y105C5A.24 (Protein kinase domain-containing protein)

Gene set: Wnt signaling pathway
